protein-glutaryllysine deglutarylase activity
Mus musculus, Gene Ontology annotations

Catalysis of the reaction: N(6)-glutaryl-L-lysyl-[protein] + NAD+ + H2O = 2''-O-glutaryl-ADP-D-ribose + nicotinamide + L-lysyl-[protein].

Identifier: GO:0061697
Parent terms: is a NAD-dependent protein lysine deacylase activity
Aspect: molecular function
Evidence codes: IBA biological aspect of ancestor; IDA direct assay; IEA electronic annotation; ISO sequence orthology; ISS sequence or structural similarity

Genes annotated directly (2):
- Sirt5 (sirtuin 5): enables, IDA PMID:24703693; IBA; IEA; ISO
- Sirt7 (sirtuin 7): enables, ISS; IBA; IEA; ISO
